# mdm2

Organism: Homo sapiens
Source: Harmonizome dataset Phosphosite Textmining Biological Term Annotations
Set type: biological term
Association: protein-biological term associations by occurrence of biological term in abstracts of publications describing phosphosite on protein
Measurement: association by text-mining

MDM2 proto-oncogene, E3 ubiquitin protein ligase. This gene encodes a nuclear-localized E3 ubiquitin ligase. The encoded protein can promote tumor formation by targeting tumor suppressor proteins, such as p53, for proteasomal degradation. This gene is itself transcriptionally-regulated by p53. Overexpression or amplification of this locus is detected in a variety of different cancers. There is a pseudogene for this gene on chromosome 2. Alternative splicing results in a multitude of transcript variants, many of which may be expressed only in tumor cells. [provided by RefSeq, Jun 2013] (NCBI Entrez Gene Database, 4193)

Genes (64):
- ABL1 (ABL proto-oncogene 1, non-receptor tyrosine kinase)
- AKT1 (AKT serine/threonine kinase 1)
- APEX1 (apurinic/apyrimidinic endodeoxyribonuclease 1)
- AR (androgen receptor)
- ARAF (A-Raf proto-oncogene, serine/threonine kinase)
- ARRB1 (arrestin beta 1)
- ATM (ATM serine/threonine kinase)
- BCL2 (BCL2 apoptosis regulator)
- CCND1 (cyclin D1)
- CDC25C (cell division cycle 25C)
- CDK1 (cyclin dependent kinase 1)
- CDK2 (cyclin dependent kinase 2)
- CDK5 (cyclin dependent kinase 5)
- CDKN1A (cyclin dependent kinase inhibitor 1A)
- CDKN2A (cyclin dependent kinase inhibitor 2A)
- CHEK1 (checkpoint kinase 1)
- COP1 (COP1 E3 ubiquitin ligase)
- COPS6 (COP9 signalosome subunit 6)
- CREBBP (CREB binding lysine acetyltransferase)
- DAXX (death domain associated protein)
- DYRK2 (dual specificity tyrosine phosphorylation regulated kinase 2)
- EGFR (epidermal growth factor receptor)
- EIF2S1 (eukaryotic translation initiation factor 2 subunit alpha)
- ESR2 (estrogen receptor 2)
- FOXO1 (forkhead box O1)
- FOXO3 (forkhead box O3)
- GSK3A (glycogen synthase kinase 3 alpha)
- GSK3B (glycogen synthase kinase 3 beta)
- H2AX (H2A.X variant histone)
- HSPB1 (heat shock protein family B (small) member 1)
- JUN (Jun proto-oncogene, AP-1 transcription factor subunit)
- MAPK1 (mitogen-activated protein kinase 1)
- MAPK14 (mitogen-activated protein kinase 14)
- MAPK3 (mitogen-activated protein kinase 3)
- MAPK8 (mitogen-activated protein kinase 8)
- MAPK9 (mitogen-activated protein kinase 9)
- MDM2 (MDM2 proto-oncogene)
- MDM4 (MDM4 regulator of p53)
- MET (MET proto-oncogene, receptor tyrosine kinase)
- MTOR (mechanistic target of rapamycin kinase)
- NFATC2 (nuclear factor of activated T cells 2)
- NIBAN1 (niban apoptosis regulator 1)
- NPM1 (nucleophosmin 1)
- PPP1R13L (protein phosphatase 1 regulatory subunit 13 like)
- PPP2R5C (protein phosphatase 2 regulatory subunit B'gamma)
- PRKAA1 (protein kinase AMP-activated catalytic subunit alpha 1)
- PRKCA (protein kinase C alpha)
- PTEN (phosphatase and tensin homolog)
- RB1 (RB transcriptional corepressor 1)
- RCHY1 (ring finger and CHY zinc finger domain containing 1)
- RELA (RELA proto-oncogene, NF-kB subunit)
- RPS6KB1 (ribosomal protein S6 kinase B1)
- RRM2B (ribonucleotide reductase regulatory TP53 inducible subunit M2B)
- SMAD3 (SMAD family member 3)
- SSB (small RNA binding exonuclease protection factor La)
- STAT3 (signal transducer and activator of transcription 3)
- STRAP (serine/threonine kinase receptor associated protein)
- TP53 (tumor protein p53)
- TP73 (tumor protein p73)
- TTC5 (tetratricopeptide repeat domain 5)
- TXN (thioredoxin)
- USP10 (ubiquitin specific peptidase 10)
- USP7 (ubiquitin specific peptidase 7)
- WWOX (WW domain containing oxidoreductase)
